Levobunolol Action Pathway
Rattus norvegicus, SMPDB, Enrichment Map gene sets

Identifier: SMP0000666
Note: members projected from human orthologs

Genes (39):
- Kcnj2 (potassium inwardly-rectifying channel, subfamily J, member 2)
- Kcnj8 (potassium inwardly-rectifying channel, subfamily J, member 8)
- Abcc8 (ATP binding cassette subfamily C member 8)
- Atp1a4 (ATPase Na+/K+ transporting subunit alpha 4)
- Cacna1c (calcium voltage-gated channel subunit alpha1 C)
- Snta1 (syntrophin, alpha 1)
- Atp1b3 (ATPase Na+/K+ transporting subunit beta 3)
- Kcna5 (potassium voltage-gated channel subfamily A member 5)
- Cacna2d2 (calcium voltage-gated channel auxiliary subunit alpha2delta 2)
- Atp1a2 (ATPase Na+/K+ transporting subunit alpha 2)
- Cacna1h (calcium voltage-gated channel subunit alpha1 H)
- Dlg1 (discs large MAGUK scaffold protein 1)
- Atp1a3 (ATPase Na+/K+ transporting subunit alpha 3)
- Kcnd3 (potassium voltage-gated channel subfamily D member 3)
- Kcnq1 (potassium voltage-gated channel subfamily Q member 1)
- Prkaca (protein kinase cAMP-activated catalytic subunit alpha)
- Atp1b2 (ATPase Na+/K+ transporting subunit beta 2)
- Sntb1 (syntrophin, beta 1)
- Cacna1g (calcium voltage-gated channel subunit alpha1 G)
- Adrb1 (adrenoceptor beta 1)
- Hcn4 (hyperpolarization activated cyclic nucleotide-gated potassium channel 4)
- Kcnj11 (potassium inwardly-rectifying channel, subfamily J, member 11)
- Fxyd2 (FXYD domain-containing ion transport regulator 2)
- Kcnj3 (potassium inwardly-rectifying channel, subfamily J, member 3)
- Kcne1 (potassium voltage-gated channel subfamily E regulatory subunit 1)
- Scn5a (sodium voltage-gated channel alpha subunit 5)
- Cacnb1 (calcium voltage-gated channel auxiliary subunit beta 1)
- Chrm2 (cholinergic receptor, muscarinic 2)
- Atp2a2 (ATPase sarcoplasmic/endoplasmic reticulum Ca2+ transporting 2)
- Slc8a1 (solute carrier family 8 member A1)
- Atp1b1 (ATPase Na+/K+ transporting subunit beta 1)
- Abcc9 (ATP binding cassette subfamily C member 9)
- Kcne2 (potassium voltage-gated channel subfamily E regulatory subunit 2)
- Kcnj4 (potassium inwardly-rectifying channel, subfamily J, member 4)
- Kcnh2 (potassium voltage-gated channel subfamily H member 2)
- Atp1a1 (ATPase Na+/K+ transporting subunit alpha 1)
- Kcnk1 (potassium two pore domain channel subfamily K member 1)
- Tpm2 (tropomyosin 2)
- Kcnj5 (potassium inwardly-rectifying channel, subfamily J, member 5)
